# diamine N-acetyltransferase complex

Organism: Escherichia coli K-12
Source: Gene Ontology annotations
Aspect: cellular component
Evidence codes: IPI physical interaction

A protein complex which is capable of diamine N-acetyltransferase activity.

Genes annotated directly (1):
- speG (spermidine N-acetyltransferase): part of, IPI PMID:31205017

Identifier: GO:1990235
Parent terms: is a acetyltransferase complex; part of cytosol
